# infectioninduced

Organism: Homo sapiens
Source: Harmonizome dataset GeneRIF Biological Term Annotations
Set type: biological term
Association: gene-biological term associations from literature-supported statements describing functions of genes
Measurement: association by literature curation

Genes (12):
GPR15, ADAM17, TLR3, NLRP3, HRH4, MPO, ATF3, AQP4, TNFRSF1A, TP53, MAPK9, IL18
